Gene set: negative regulation of protein transport
Species: Homo sapiens
Database: Harmonizome dataset GO Biological Process Annotations 2025
Description: Any process that stops, prevents, or reduces the frequency, rate or extent of the directed movement of a protein into, out of or within a cell, or between cells, by means of some agent such as a transporter or pore. (Gene Ontology, GO_0051224)
Link: http://amigo.geneontology.org/amigo/term/GO:0051224
Set type: biological process
Association: gene-biological process associations from curated gene annotations
Measurement: association by literature curation

Genes (29):
ADIPOQ ADTRP ANXA13 APOE CSK CYP51A1 DDI2 DPH3 DRD2 DRD3 DRD4 ERP29 HMGCR IL12A IL12B INS LYPLA1 LYPLAL1 NDFIP1 NDFIP2 PKDCC PPM1F RHBDF1 RHBDF2 RSAD2
SERGEF SNX12 SNX3 WWP2
